FHL1 (Saccharomyces cerevisiae): relations recorded in curated interaction databases

FHL1 interacts with CCR4 (BioGRID) [PMID 29158339]; ORC1 (BioGRID) [PMID 20595233]; SSA1 (IntAct) [PMID 19536198]; SSA2 (IntAct) [PMID 19536198].